Set: PSMC2
Organism: Homo sapiens
Source: Harmonizome dataset MSigDB Cancer Gene Co-expression Modules
Set type: co-expressed gene
Association: gene-gene associations by co-expression of genes across collections of microarray samples
Measurement: gene expression by microarray or RNA-seq
proteasome (prosome, macropain) 26S subunit, ATPase, 2. The 26S proteasome is a multicatalytic proteinase complex with a highly ordered structure composed of 2 complexes, a 20S core and a 19S regulator. The 20S core is composed of 4 rings of 28 non-identical subunits; 2 rings are composed of 7 alpha subunits and 2 rings are composed of 7 beta subunits. The 19S regulator is composed of a base, which contains 6 ATPase subunits and 2 non-ATPase subunits, and a lid, which contains up to 10 non-ATPase subunits. Proteasomes are distributed throughout eukaryotic cells at a high concentration and cleave peptides in an ATP/ubiquitin-dependent process in a non-lysosomal pathway. An essential function of a modified proteasome, the immunoproteasome, is the processing of class I MHC peptides. This gene encodes one of the ATPase subunits, a member of the triple-A family of ATPases which have a chaperone-like activity. This subunit has been shown to interact with several of the basal transcription factors so, in addition to participation in proteasome functions, this subunit may participate in the regulation of transcription. This subunit may also compete with PSMC3 for binding to the HIV tat protein to regulate the interaction between the viral protein and the transcription complex. Alternative splicing results in multiple transcript variants encoding distinct isoforms. [provided by RefSeq, Mar 2011] (NCBI Entrez Gene Database, 5701)
Link: http://www.broadinstitute.org/gsea/msigdb/cards/MORF_PSMC2

Genes (117):
- ATP6V1H (ATPase H+ transporting V1 subunit H)
- ATP6AP2 (ATPase H+ transporting accessory protein 2)
- RAC1 (Rac family small GTPase 1)
- BCAP31 (B cell receptor associated protein 31)
- PSMC1 (proteasome 26S subunit, ATPase 1)
- PSMD7 (proteasome 26S subunit, non-ATPase 7)
- EIF5 (eukaryotic translation initiation factor 5)
- ENSA (endosulfine alpha)
- URM1 (ubiquitin related modifier 1)
- RAB9A (RAB9A, member RAS oncogene family)
- ETFA (electron transfer flavoprotein subunit alpha)
- IST1 (IST1 factor associated with ESCRT-III)
- XPA (XPA, DNA damage recognition and repair factor)
- COPS5 (COP9 signalosome subunit 5)
- PSMC2 (proteasome 26S subunit, ATPase 2)
- ZZZ3 (zinc finger ZZ-type containing 3)
- COPB1 (coat protein complex I subunit beta 1)
- MBD4 (methyl-CpG binding domain 4, DNA glycosylase)
- COX7A2L (cytochrome c oxidase subunit 7A2 like)
- SEC61B (SEC61 translocon subunit beta)
- EBAG9 (estrogen receptor binding site associated antigen 9)
- BAG5 (BAG cochaperone 5)
- KARS1 (lysyl-tRNA synthetase 1)
- BANF1 (barrier to autointegration nuclear assembly factor 1)
- ATP6V1F (ATPase H+ transporting V1 subunit F)
- PSMA3 (proteasome 20S subunit alpha 3)
- CFDP1 (chromatin remodeling protein CFDP1)
- SEM1 (SEM1 26S proteasome subunit)
- CNIH1 (cornichon family member 1)
- ZNF410 (zinc finger protein 410)
- ARF5 (ARF GTPase 5)
- RNF6 (ring finger protein 6)
- SP3 (Sp3 transcription factor)
- RAE1 (ribonucleic acid export 1)
- PGRMC1 (progesterone receptor membrane component 1)
- UBR5 (ubiquitin protein ligase E3 component n-recognin 5)
- RPL36AL (ribosomal protein L36a like)
- TUG1 (taurine up-regulated 1)
- VCP (valosin containing protein)
- SEC61G (SEC61 translocon subunit gamma)
- CANX (calnexin)
- PPP1R7 (protein phosphatase 1 regulatory subunit 7)
- PSMB4 (proteasome 20S subunit beta 4)
- XPC (XPC complex subunit, DNA damage recognition and repair factor)
- STX4 (syntaxin 4)
- COX4I1 (cytochrome c oxidase subunit 4I1)
- YWHAB (tyrosine 3-monooxygenase/tryptophan 5-monooxygenase activation protein beta)
- DNPEP (aspartyl aminopeptidase)
- PITPNB (phosphatidylinositol transfer protein beta)
- COX5A (cytochrome c oxidase subunit 5A)
- SDHC (succinate dehydrogenase complex subunit C)
- GLG1 (golgi glycoprotein 1)
- SHMT1 (serine hydroxymethyltransferase 1)
- NEDD8 (NEDD8 ubiquitin like modifier)
- FAM120A (family with sequence similarity 120 member A)
- EIF4H (eukaryotic translation initiation factor 4H)
- ARCN1 (archain 1 coat protein complex I subunit delta)
- RAB11A (RAB11A, member RAS oncogene family)
- CLN3 (CLN3 lysosomal/endosomal transmembrane protein, battenin)
- ADAR (adenosine deaminase RNA specific)
- SMG7 (SMG7 nonsense mediated mRNA decay factor)
- RAD23B (RAD23 nucleotide excision repair protein B)
- RAB5A (RAB5A, member RAS oncogene family)
- SRP19 (signal recognition particle 19)
- DUSP11 (dual specificity phosphatase 11)
- PUF60 (poly(U) binding splicing factor 60)
- FAM20B (FAM20B glycosaminoglycan xylosylkinase)
- DRG1 (developmentally regulated GTP binding protein 1)
- CNBP (CCHC-type zinc finger nucleic acid binding protein)
- RAD21 (RAD21 cohesin complex component)
- MTDH (metadherin)
- PSMC6 (proteasome 26S subunit, ATPase 6)
- G3BP1 (G3BP stress granule assembly factor 1)
- DPM1 (dolichyl-phosphate mannosyltransferase subunit 1, catalytic)
- DLD (dihydrolipoamide dehydrogenase)
- COPB2 (coat protein complex I subunit beta 2)
- PDCD6 (programmed cell death 6)
- UBXN4 (UBX domain protein 4)
- C6orf62 (chromosome 6 open reading frame 62)
- KIF2A (kinesin family member 2A)
- GMFB (glia maturation factor beta)
- PRMT1 (protein arginine methyltransferase 1)
- SYPL1 (synaptophysin like 1)
- HSBP1 (heat shock factor binding protein 1)
- UBA1 (ubiquitin like modifier activating enzyme 1)
- TIAL1 (TIA1 cytotoxic granule associated RNA binding protein like 1)
- IK (IK cytokine)
- RER1 (retention in endoplasmic reticulum sorting receptor 1)
- SKP1 (S-phase kinase associated protein 1)
- HTATSF1 (HIV-1 Tat specific factor 1)
- SRP9 (signal recognition particle 9)
- PIGC (phosphatidylinositol glycan anchor biosynthesis class C)
- TMED2 (transmembrane p24 trafficking protein 2)
- TOP1P2 (DNA topoisomerase I pseudogene 2)
- FUBP1 (far upstream element binding protein 1)
- ATP5MF (ATP synthase membrane subunit f)
- KHDRBS1 (KH RNA binding domain containing, signal transduction associated 1)
- BZW1 (basic leucine zipper and W2 domains 1)
- HNRNPAB (heterogeneous nuclear ribonucleoprotein A/B)
- RAB1A (RAB1A, member RAS oncogene family)
- MORF4L2 (mortality factor 4 like 2)
- COIL (coilin)
- POLR3C (RNA polymerase III subunit C)
- RPP38 (ribonuclease P/MRP subunit p38)
- NCBP2 (nuclear cap binding protein subunit 2)
- URI1 (URI1 prefoldin like chaperone)
- PPP2R5E (protein phosphatase 2 regulatory subunit B'epsilon)
- GTF2H1 (general transcription factor IIH subunit 1)
- MYL12B (myosin light chain 12B)
- MYL12A (myosin light chain 12A)
- SUMO1 (small ubiquitin like modifier 1)
- HARS2 (histidyl-tRNA synthetase 2, mitochondrial)
- SEC13 (SEC13 homolog, nuclear pore and COPII component)
- SPCS2 (signal peptidase complex subunit 2)
- METAP1 (methionyl aminopeptidase 1)
- BUD31 (BUD31 spliceosome associated protein)
- PEX11B (peroxisomal biogenesis factor 11 beta)
